SOX13 (SRY-box transcription factor 13)
Homo sapiens, ChEA3 tissue library, brain

Content: genes co-expressed with the factor in samples of this tissue

Co-expressed genes (300):
IGDCC3 NOP53 CRABP2 IGF2BP1 RPS13 RPL7A PCBP2 RPS2 RPS24 CTB-63M22.1 PABPC1 NACA RPL10A AC016739.2 RPL19 ILF3 YBX1 HOXB3 RPS25 RPL28 RPS21 RPSA RPL36 HNRNPM RPL11
RPL12 RPL23 SMARCC1 RPL35 POU3F2 PTBP1 SOX3 RPS17 RPS16 RPL24 MACROH2A2 RGMA RANBP1 MDK RPL22 RPS27 PABPN1 DTX4 RPS26 RPL27 RPS29 RPS23 FUS PCDH8 IRX3
HMGN1 RPL18 TCF3 RPL30 RPL13 RPL18A RP11-621K7.1 HES5 RPS20 TSPAN18 RPL32 RPL17 AC018738.2 MEX3A ZNF90 NME2 RPLP2 AC090498.1 RPL6 RP11-36C20.1 RPL26 SNRPD1 RPL38 TRIM71 HMGA1
NUCLEOLIN RPL35A RCC2 RPS3 BTF3 ISYNA1 RP11-452G18.2 RPS5 GREB1 RPL14 RPS18 RPL37 FAU HNRNPAB RP4-765C7.2 RP11-864N7.2 AC006386.1 AC012005.1 SNRPA RPL3P4 RPS10 HNRNPUL1 MIDN RP11-670E13.3 RPL4
RP11-691N7.6 HNRNPA1 RPLP0 RCOR2 TKT MARCKSL1 RPS28P7 AC010970.2 RACK1 HOXB4 ANP32B RPS28 LSM4 SRSF9 ATP5F1AP2 LMNB1 FAM110A NACA2 STAB1 ACKR3 EIF3F RPS6 PHB2 PCBP1 AC000089.3
TMA7 RPL13A ODC1 RPL31 HNRNPD NDUFC2-KCTD14 RPS7 LRRC75A SNRPF HIC2 MTCYBP27 RP11-475C16.1 DEK RPS15 NES RPL5 RPS12 RP11-11A9.1 H3-3A CD24 RPS8 CHD4 UBA52 RPL23A KHSRP
EEF1B2 TYMS CENPV GATAD2A RPL5P3 YIPF2 UBE2I HOXB2 SERBP1 MTA1 RPL10 SNRPFP4 EWSR1 EIF4A1 OR7E99P PRMT1 SLC25A3 RPL36A IRX1 RP3-476K8.4 RPS2P25 RP11-234N17.1 MSI1 JPT2 RPL29
IRX5 BAGE5 RPS9 MTND6P14 IFNL2 LMNB2 PTMA FBL LOC401913 ESX1 PAX3 KHDRBS1 FGFRL1 AC114812.5 RP1-127L4.10 CBX1 RP11-807H22.6 ADAMTS7 SLC25A6 RPL7P3 MTND4P8 RANP9 HNRNPA3 RPLP0P2 TPSP2
DEFA9P OR7L1P RP11-397K18.1 BRD4 ERVW-2 TRDJ4 LSM6 RP11-445O16.2 KRTAP13-3 RP11-11A9.2 HSPE1P24 SLC2A1 AC092566.1 KRTAP10-13P SOX2 MIF ECI1 DRAXIN CCR12P MTND4P20 RP11-324J13.1 RP11-265D20.1 RP11-326C3.4 CYP2A7P1 PAX7
HCFC1 TRBV24OR9-2 DEFB133 RP11-168P6.2 OR51A9P RPS17P17 TOMM22P2 MPTX1 IGKV6D-41 TRBV23OR9-2 MTND5P34 OR5H5P RP11-80N2.2 GHC-602D8.2 RP11-344N17.15 NASP RP11-762N20.1 TRAV31 KRTAP12-1 RP11-541H12.1 COX5A OR10AG1 RP11-81H14.4 EEF1A1P40 RP11-395I6.1
AC107983.4 LA16C-2F2.5 RP11-213L8.1 AC010184.1 UGT1A2P MRGPRG OR5G3 VANGL2 KRTAP10-12 RP11-170L3.2 RP11-407N17.2 RP11-1113L8.7 CTC-281M20.3 UGT1A12P CSF2RBP1 TRAJ29 CCNK KRTAP10-4 SMARCD1 CYP46A4P IGHV2OR16-5 AC010492.4 AC073850.6 HOMER2P1 C1QBP
RP4-630C24.1 RP11-170L3.5 RP11-349G13.2 MTCO2P24 DNAJB3P NR2F2 RP11-575M4.1 SSR1P1 FAM90A8 OR4F5 RP11-752P2.1 RP11-44F21.4 RP11-655G22.2 RP11-723C11.2 RPL8 RP11-149P14.1 OR4A11P AC136352.1 GKN3P TRBV6-9 RP11-357E16.1 AP000244.11 SERF2 IGKV6D-21 TRDJ3
